Organism: Homo sapiens
Source: Probes & Drugs

Targets (12):
- ESR1 (estrogen receptor 1): agonist
- PTGS1 (prostaglandin-endoperoxide synthase 1): biochemical pActivity 4.96
- TRPA1 (transient receptor potential cation channel subfamily A member 1): agonist
- ALDH1A1 (aldehyde dehydrogenase 1 family member A1): biochemical pActivity 4.85
- TRPV3 (transient receptor potential cation channel subfamily V member 3): activator
- AR (androgen receptor): antagonist; cellular pActivity 4.72
- TRPM8 (transient receptor potential cation channel subfamily M member 8): cellular pActivity 4.18
- ESR2 (estrogen receptor 2): agonist
- ALOX5 (arachidonate 5-lipoxygenase): biochemical pActivity 4.58
- MAOB (monoamine oxidase B): inhibitor
- OLR1 (oxidized low density lipoprotein receptor 1): biochemical pActivity 4.47
- CYP3A4 (cytochrome P450 family 3 subfamily A member 4): biochemical pActivity 5.4

Compound: EUGENOL
